Organism: Danio rerio
Source: Gene Ontology annotations
Aspect: biological process
Evidence codes: IBA biological aspect of ancestor; IEA electronic annotation; IGI genetic interaction; IMP mutant phenotype

Genes annotated directly (1):
- ackr3a (atypical chemokine receptor 3a): acts upstream of or within, IGI with ZFIN:ZDB-GENO-100507-5, ZFIN:ZDB-MRPHLNO-140205-5, ZFIN:ZDB-MRPHLNO-140205-6 PMID:24119842; IGI with ZFIN:ZDB-GENO-140207-11, ZFIN:ZDB-MRPHLNO-140205-5, ZFIN:ZDB-MRPHLNO-140205-6 PMID:24119842; IMP PMID:24119842 | involved in, IEA

Genes annotated directly: involved in, IBA (4):
si:dkey-12h9.6, maco1a, fer, maco1b

Genes annotated directly: involved in, IEA (31):
- ackr4a (atypical chemokine receptor 4a)
- ackr4b (atypical chemokine receptor 4b)
- ccr11.1 (chemokine (C-C motif) receptor 11.1)
- ccr12a (chemokine (C-C motif) receptor 12a)
- ccr12b.1 (chemokine (C-C motif) receptor 12b, tandem duplicate 1)
- ccr12b.2 (chemokine (C-C motif) receptor 12b, tandem duplicate 2)
- ccr2 (C-C motif chemokine receptor 2)
- ccr6a (C-C motif chemokine receptor 6a)
- ccr8.1 (C-C motif chemokine receptor 8.1)
- ccr8.2 (C-C motif chemokine receptor 8.2)
- ccr9a (C-C motif chemokine receptor 9a)
- ccr9b (C-C motif chemokine receptor 9b)
- cmklr2 (chemerin chemokine-like receptor 2)
- cxcl11.1 (C-X-C motif chemokine ligand 11, tandem duplicate 1)
- cxcl11.3 (C-X-C motif chemokine ligand 11, tandem duplicate 3)
- cxcl11.4 (C-X-C motif chemokine ligand 11, tandem duplicate 4)
- cxcl11.6 (C-X-C motif chemokine ligand 11, tandem duplicate 6)
- cxcl11.7 (C-X-C motif chemokine ligand 11, tandem duplicate 7)
- cxcl11.8 (C-X-C motif chemokine ligand 11, tandem duplicate 8)
- cxcl13 (C-X-C motif chemokine ligand 13)
- cxcl8a (C-X-C motif chemokine ligand 8a)
- cxcl8b.1 (C-X-C motif chemokine ligand 8b, tandem duplicate 1)
- cxcr1 (C-X-C motif chemokine receptor 1)
- cxcr2 (C-X-C motif chemokine receptor 2)
- cxcr3.1 (C-X-C motif chemokine receptor 3, tandem duplicate 1)
- cxcr5 (chemokine (C-X-C motif) receptor 5)
- ptafr (platelet-activating factor receptor)
- si:cabz01093077.1 (si:cabz01093077.1)
- si:ch211-207g17.3 (si:ch211-207g17.3)
- xcr1a.1 (chemokine (C motif) receptor 1a, duplicate 1)
- xcr1b.1 (chemokine (C motif) receptor 1b, duplicate 1)

Further genes annotated to more specific terms (80):
- sema4d (sema domain, immunoglobulin domain (Ig), transmembrane domain (TM) and short cytoplasmic domain, (semaphorin) 4D)
- rhoga (ras homolog family member Ga)
- dcc (DCC netrin 1 receptor)
- ccl33.2 (chemokine (C-C motif) ligand 33, duplicate 2)
- cxcr3.3 (chemokine (C-X-C motif) receptor 3, tandem duplicate 3)
- ccl39.2 (chemokine (C-C motif) ligand 39, duplicate 2)
- nsmaf (neutral sphingomyelinase (N-SMase) activation associated factor)
- sema6d (semaphorin 6D)
- ccl38a.4 (chemokine (C-C motif) ligand 38, duplicate 4)
- elmo3 (engulfment and cell motility 3)
- srp54 (signal recognition particle 54)
- sema4e (semaphorin 4e)
- rab13 (RAB13, member RAS oncogene family)
- cxcl-c13b (CXC chemokine 13b)
- sema4f (sema domain, immunoglobulin domain (Ig), transmembrane domain (TM) and short cytoplasmic domain, (semaphorin) 4F)
- rxfp3.3a3 (relaxin family peptide receptor 3.3a3)
- sema3b (sema domain, immunoglobulin domain (Ig), short basic domain, secreted, (semaphorin) 3B)
- ninj1 (ninjurin 1)
- spint1a (serine peptidase inhibitor, Kunitz type 1 a)
- sema4ab (sema domain, immunoglobulin domain (Ig), transmembrane domain (TM) and short cytoplasmic domain, (semaphorin) 4Ab)
- sema3c (sema domain, immunoglobulin domain (Ig), short basic domain, secreted, (semaphorin) 3C)
- nrg1 (neuregulin 1)
- myd88 (MYD88 innate immune signal transduction adaptor)
- pdgfrb (platelet-derived growth factor receptor, beta polypeptide)
- rxfp3.2a (relaxin family peptide receptor 3.2a)
- duox (dual oxidase)
- ccl25b (C-C motif chemokine ligand 25b)
- sema3e (sema domain, immunoglobulin domain (Ig), short basic domain, secreted, (semaphorin) 3E)
- ccl19b (C-C motif chemokine ligand 19b)
- ccl34b.4 (chemokine (C-C motif) ligand 34b, duplicate 4)
- ccl34b.8 (chemokine (C-C motif) ligand 34b, duplicate 8)
- ccl39.6 (chemokine (C-C motif) ligand 39, duplicate 6)
- il1b (interleukin 1, beta)
- si:ch211-113g11.6 (si:ch211-113g11.6)
- vegfaa (vascular endothelial growth factor Aa)
- sema3aa (sema domain, immunoglobulin domain (Ig), short basic domain, secreted, (semaphorin) 3Aa)
- ccl19a.2 (C-C motif chemokine ligand 19a, tandem duplicate 2)
- sema7a (semaphorin 7A (JohnMiltonHagen blood group))
- itgb2 (integrin subunit beta 2)
- ccl27a (C-C motif chemokine ligand 27a)
- ch25h (cholesterol 25-hydroxylase)
- s1pr4 (sphingosine-1-phosphate receptor 4)
- mmp13a.2 (matrix metallopeptidase 13a, tandem duplicate 2)
- ccl38a.3 (chemokine (C-C motif) ligand 38, duplicate 3)
- scrib (scribble planar cell polarity protein)
- cxcl18a.1 (chemokine (C-X-C motif) ligand 18a, duplicate 1)
- ccl20l (C-C motif chemokine ligand 20-like)
- rxfp3.3a2 (relaxin family peptide receptor 3.3a2)
- sema5ba (sema domain, seven thrombospondin repeats (type 1 and type 1-like), transmembrane domain (TM) and short cytoplasmic domain, (semaphorin) 5Ba)
- pik3cg (phosphatidylinositol-4,5-bisphosphate 3-kinase, catalytic subunit gamma)
- sema5a (sema domain, seven thrombospondin repeats (type 1 and type 1-like), transmembrane domain (TM) and short cytoplasmic domain, (semaphorin) 5A)
- ccl38a.5 (chemokine (C-C motif) ligand 38, duplicate 5)
- ccl34b.1 (chemokine (C-C motif) ligand 34b, duplicate 1)
- ccl20a.4 (C-C motif chemokine ligand 20a, duplicate 4)
- dock4b (dedicator of cytokinesis 4b)
- ccl33.3 (chemokine (C-C motif) ligand 33, duplicate 3)
- ccl32b.3 (chemokine (C-C motif) ligand 32b, duplicate 3)
- sema3ab (sema domain, immunoglobulin domain (Ig), short basic domain, secreted, (semaphorin) 3Ab)
- gpr183b (G protein-coupled receptor 183b)
- sema3d (sema domain, immunoglobulin domain (Ig), short basic domain, secreted, (semaphorin) 3D)
- ccl36.1 (chemokine (C-C motif) ligand 36, duplicate 1)
- sema4gb (sema domain, immunoglobulin domain (Ig), transmembrane domain (TM) and short cytoplasmic domain, (semaphorin) 4Gb)
- trim33 (tripartite motif containing 33)
- ccr6b (C-C motif chemokine receptor 6b)
- mmp13a.1 (matrix metallopeptidase 13a, tandem duplicate 1)
- csf1ra (colony stimulating factor 1 receptor, a)
- yrk (Yes-related kinase)
- sema4aa (sema domain, immunoglobulin domain (Ig), transmembrane domain (TM) and short cytoplasmic domain, (semaphorin) 4Aa)
- vasna (vasorin a)
- elmo1 (engulfment and cell motility 1 (ced-12 homolog, C. elegans))
- gpr183a (G protein-coupled receptor 183a)
- rxfp3.3a1 (relaxin family peptide receptor 3.3a1)
- cxcr3.2 (C-X-C motif chemokine receptor 3, tandem duplicate 2)
- xcr1b.3 (chemokine (C motif) receptor 1b, duplicate 3)
- cxl34c (CX chemokine ligand 34c)
- pikfyve (phosphoinositide kinase, FYVE finger containing)
- sema6cb (semaphorin 6Cb)
- ccl38.1 (chemokine (C-C motif) ligand 38, duplicate 1)
- ccl25a (C-C motif chemokine ligand 25a)
- si:dkey-49n23.1 (si:dkey-49n23.1)

GO term: chemotaxis
The directed movement of a motile cell or organism, or the directed growth of a cell guided by a specific chemical concentration gradient. Movement may be towards a higher concentration (positive chemotaxis) or towards a lower concentration (negative chemotaxis).
Identifier: GO:0006935
Synonyms: taxis in response to chemical stimulus
Parent terms: is a taxis; part of response to chemical
Child terms with annotated genes: positive chemotaxis (13); negative chemotaxis (21); cell chemotaxis (79)
